# Azelnidipine

Organism: Homo sapiens
Source: DSigDB
Evidence: PubChem bioassay activity

Targets (5):
- AR (androgen receptor): Potency 15.089 uM; Ratio Potency (uM) 20.5113 uM
- CYP19A1 (cytochrome P450 family 19 subfamily A member 1): Potency 29.8493 uM
- GMNN (geminin DNA replication inhibitor): Potency 21.136 uM
- NFE2L2 (NFE2 like bZIP transcription factor 2): Ratio Potency (uM) 7.94146 uM
- NR1H4 (nuclear receptor subfamily 1 group H member 4): Potency 29.847 uM
